thioredoxin-dependent peroxiredoxin activity
Homo sapiens, Gene Ontology annotations

Catalysis of the reaction: [thioredoxin]-dithiol + a hydroperoxide = [thioredoxin]-disulfide + an alcohol + H2O.

Identifier: GO:0140824
Parent terms: is a peroxiredoxin activity
Child terms with annotated genes: thioredoxin peroxidase activity (7)
Aspect: molecular function
Evidence codes: EXP inferred from experiment; IEA electronic annotation

Genes annotated directly (5):
- PRDX1 (peroxiredoxin 1): enables, EXP PMID:11986303; EXP PMID:9497357; IEA
- PRDX4 (peroxiredoxin 4): enables, EXP PMID:21916849; EXP PMID:9388242; IEA
- PRDX5 (peroxiredoxin 5): enables, EXP PMID:10751410; IEA
- PRDX3 (peroxiredoxin 3): enables, EXP PMID:17707404; EXP PMID:19462976; IEA
- PRDX2 (peroxiredoxin 2): enables, EXP PMID:8554614; EXP PMID:9497357; IEA

Further genes annotated to more specific terms (2):
GPX5, SELENOF
